Organism: Homo sapiens
Source: Human Phenotype Ontology gene annotations

Genes with this phenotype in their diseases (4):
- BMPR1B (bone morphogenetic protein receptor type 1B): brachydactyly type A1D (OMIM:616849, 2/2)
- FGFR3 (fibroblast growth factor receptor 3): Achondroplasia (ORPHA:15, frequent)
- IHH (Indian hedgehog signaling molecule): acrocapitofemoral dysplasia (OMIM:607778)
- MTOR (mechanistic target of rapamycin kinase): macrocephaly-intellectual disability-neurodevelopmental disorder-small thorax syndrome (OMIM:616638)

Further genes annotated to more specific terms (3):
- COL2A1 (collagen type II alpha 1 chain)
- GDF5 (growth differentiation factor 5)
- KIF15 (kinesin family member 15)

Phenotype: Short proximal phalanx of finger
Congenital hypoplasia of one or more proximal phalanx of finger.
Identifier: HP:0010241
Synonyms: Hypoplasia of the proximal phalanges of the hand; Short innermost finger bones; Short proximal phalanges; Shortening in proximal phalanges
Parent terms: is a Short finger; is a Short phalanx of finger; is a Aplasia/Hypoplasia of the proximal phalanges of the hand
Child terms with annotated genes: Shortening of all proximal phalanges of the fingers (2); Short proximal phalanx of the 5th finger (1); Short proximal phalanx of the 2nd finger (1)
